ZNF561 (zinc finger protein 561)
Homo sapiens, ChEA3 tissue library, endocrine glands

Content: genes co-expressed with the factor in samples of this tissue

Co-expressed genes (300):
ZNF699, RP11-713H12.1, PMP2, ATRIP, HOATZ, CEP44, MTCO1P11, KARS1P3, CDKL4, SERPINB13, AC006499.6, UGT1A4, OR4L1, CSMD1, RASGRP4, MTND2P31, CYP4F30P, KIRREL2, ASMT, TBP, RP11-577H5.5, CCDC15, RP5-1121H13.1, COMMD1, PPIL4,
THEMIS, KRT26, TREX1, CASK, NAT16, SRPK3, CHAD, GP5, RP4-775C13.1, RP11-452N17.1, SLC6A14, TP53AIP1, CTD-3088G3.8, RP11-343C2.9, LSM6, CNOT11, SMAD5, AKR1B10, KLF2P4, ZNF362, RPL7AP14, TRAPPC4, CTB-50L17.14, C11orf98, RND1,
CAPN12, BPIFB1, AP006285.1, AP006285.2, BNIPL, RP5-1063M23.3, NCDN, ELMOD1, BRICD5, MED14, RPL21P18, TCAF2, KBTBD2, VNN2, EEF1AKMT3, RP11-302B13.5, KARS1, PDCD6IPP2, VDAC2, AGBL3, CEACAM5, AC012454.4, HNRNPA1P3, RPS3AP46, NEK10,
COG8, RP11-291L19.1, ASAH2B, CTD-2206N4.4, AC005154.7, OLAH, UPK3BL1, RP11-730A19.5, CCDC171, EFNA1, ZNF90P3, MVB12A, ACAA2, VIPR2, SLC35A5, WIZ, CRABP2, CRYM, ZNF85, ADRA1A, SKA1, AC022210.2, ANKDD1A, AC016582.2, MX2,
AL645728.1, TMEM105, LRRC36, SEC61G, THAP6, ZNF835, PRORSD1P, RP11-1348G14.1, PCDHGA6, RP11-613M5.2, SFXN5, CYC1, DAND5, GTPBP8, TMEM106A, DGCR5, RRAS, GART, CCNI2, FGD5P1, PIP5KL1, SNRPB, LPCAT3, ZNF577, NBR2,
CEBPA, GPR161, KRABD5, WDR3, PGA3, COX17, SOX13, ZNF254, TMEM91, AC009967.3, CDH12, IRAK4, RP11-402K9.1, PPP3CA, SCN2B, RP11-2I17.1, MFN1, RPL21P13, WDR31, KIN, NOP2, WARS2, MS4A2, BEST1, FCHO1,
AC090498.1, FBXL8, POMP, A2ML1, NXNL2, PIH1D2, ZFP64, KBTBD12, ZNF558, TBR1, RRP7BP, G2E3, CROCCP2, NIP7, RHOXF2B, TMC2, NEXN, TMEM117, PLBD1, PDE3B, ADH7, NOVA2, ING1, MLST8, ALG9,
AC005251.3, NIBAN3, SLC22A11, DDX19A, ATRAID, NIFK, RP11-483G21.3, DACT3, DCUN1D2, PTPN2, CEP20, SNRPG, LDLRAD2, LRRC10, PSMF1, ZNF333, PSG5, PNPLA1, POLR2J3, ZNF208, ZNF528, CCDC170, PEX2, RHBDF2, RIC8B,
UBE2Q2P1, ELP3, CEP68, CCDC146, SEZ6, RNF141, RGS11, PPP1R13B, DCD, KCNK6, CACNG8, PKD1L2, TTC7B, RPS6P20, ABHD18, KIR3DX1, PIGR, ST20, C19orf25, P3H4, DAAM1, INTS6, DHX30, TMEM266, RP11-407P2.1,
GUSBP1, SLC2A6, GLB1L3, ZNF766, AMER2, UBAP1, B3GALT1, TOP1, TMEM143, APBA3, SLC35A3, HNRNPUL1, PNO1, SRC, LARP4, USP27X, EIF2S1, AASS, HSD17B1, POP4, TRPM4, GTF2H2B, USP51, LGALS3BP, ZNF595,
LRRN4CL, MTND6P4, POMK, C16orf54, TCTN2, H2BC15, NSMCE2, FPR2, EIF5AP2, LRRC37A5P, SMPD3, LINC02210, ZNF707, PSMG1, COX7B, ANKRD44, FGD5, FABP2, ABCC6, ZNF266, IL15, RPL21P7, SLC60A2P1, ST18, EIF3E,
STXBP4, EFCAB11, MTND4LP30, CCDC30, PPIAP21, TBX4, RPL23AP53, GHR, OGG1, ELP1, CFAP68, DISC1, MIOX, ZNF585B, GVQW1, CGA, ZNF780B, CNR2, NDE1, ARRB1, ZNF788P, XPNPEP3, RP11-267J23.1, WARS1, HINFP
